Structure: M.vlpaapaa
Species: Caenorhabditis elegans
Database: Alliance of Genome Resources curated wild-type expression
Description: Vulval muscle 1, of lineage M.vlpaapaa.
Identifier: WBbt:0004853
Parent terms: is a vm1

Genes expressed here (15):
- gly-18 (GLYcosylation related): (Nematoda Life Stage, in situ reporter) PMID:11744632
- cdh-4 (Cadherin-4): (Nematoda Life Stage, in situ reporter) PMID:16480708
- ergi-3 (Endoplasmic reticulum-Golgi intermediate compartment protein 3): (Nematoda Life Stage, in situ reporter) PMID:16480708
- rbc-1 (RAVE complex protein Rav1 C-terminal domain-containing protein): (Nematoda Life Stage, in situ reporter) PMID:16480708
- M60.6 (Tetraspanin family protein): (Nematoda Life Stage, in situ reporter) PMID:16480708
- F44B9.2 (uncharacterized protein): (Nematoda Life Stage, in situ reporter) PMID:11997343
- unc-53 (Adapter protein unc-53;Calponin-homology (CH) domain-containing protein): (Nematoda Life Stage, in situ reporter) PMID:12091307
- rev-1 (DNA repair protein REV1): (Nematoda Life Stage, in situ reporter) PMID:16480708
- ace-1 (Acetylcholinesterase 1): (Nematoda Life Stage, in situ reporter) PMID:10438595
- npr-16 (G-protein coupled receptors family 1 profile domain-containing protein): (Nematoda Life Stage, in situ reporter) PMID:16480708
- egl-15 (Myoblast growth factor receptor egl-15;receptor protein-tyrosine kinase): (Nematoda Life Stage, in situ reporter) PMID:11799068
- dhrr-1 (G_PROTEIN_RECEP_F2_4 domain-containing protein): (Nematoda Life Stage, in situ reporter) PMID:7581455
- arrd-15 (Arrestin C-terminal-like domain-containing protein;Arrestin domain-containing protein 15): (Nematoda Life Stage, in situ reporter) PMID:7581455
- dhs-5 (putative oxidoreductase dhs-5): (Nematoda Life Stage, in situ reporter) PMID:16480708
- fbxl-4 (F-box domain-containing protein): (Nematoda Life Stage, in situ reporter) PMID:11997343
